# Simpson-Golabi-Behmel Syndrome

Organism: Homo sapiens
Source: Harmonizome dataset DisGeNET Gene-Disease Associations
Set type: disease
Association: gene-disease associations curated from genetic association studies
Measurement: genetic association by data aggregation from genome-wide association and other genetic association studies

An X-linked disease characterized by pre- and postnatal overgrowth and craniofacial, skeletal, cardiac and renal abnormalities. (Human Disease Ontology, DOID_0060248)

Genes (42):
ACTB ADIPOQ AFP APLN CAND2 CCL2 CD44 CDKN1C COLGALT1 CTNNB1 CXCL8 FGF1 FTO GHR GPC1 GPC3 GPC4 GPC5 GPC6 HPRT1 HSPA14 HSPD1 IFI16 IGF1 IGF2
ITGB3 LEP LMLN MAPK3 MFAP5 NAMPT OFD1 PIGA POTEF PPARA PPARG RETSAT SLC2A4 TIMP3 TNF TNFSF10 UCP1

Link: https://www.disgenet.org/browser/0/1/0/C0796154
